Organism: Homo sapiens
Source: Human Phenotype Ontology gene annotations

Genes with this phenotype in their diseases (1):
- RASA1 (RAS p21 protein activator 1): Parkes Weber syndrome (ORPHA:90307, occasional)

Phenotype: Conus terminalis arteriovenous malformation
Identifier: HP:0031939
Parent terms: is a Abnormal conus terminalis morphology
